Organism: Homo sapiens
Source: MSigDB 2026.2.Hs, GO biological process

Members (5):
AGMAT, AZIN2, DDC, TPH1, TPH2

Gene list: GOBP_PRIMARY_AMINO_COMPOUND_BIOSYNTHETIC_PROCESS
primary amino compound biosynthetic process
Exact source: GO:1901162
